ZNF716 (zinc finger protein 716)
Homo sapiens, ChEA3 tissue library, skin

Content: genes co-expressed with the factor in samples of this tissue

Co-expressed genes (300):
CYP1A2, RBM22P2, NPFFR1, AC073065.3, RP11-44F14.1, CRPPA, RP11-15G8.1, RP1-296G17.3, RP11-551L14.4, SLC5A5, RP11-617J18.1, NUGGC, CCNB3P1, RP11-680E19.1, SAG, PDZD7, LGI1, ZNF70, ZNF969P, CCDC158, ZBTB8B, WDR31, C2orf92, SPATA21, CTD-2206N4.4,
LRRC74B, EFCAB11, CTRC, RPLP0P2, ASGR1, RIPPLY3, HAMP, ZNF556, CCDC38, ATP1A4, BCORP1, FRRS1L, CTD-2245F17.3, ABHD1, TCF23, MRPS17P1, PRR19, KCNE3, BCL2L15, CTSLP2, NLRP12, FCAR, RP11-586D19.1, CEACAM22P, PCDHB9,
PSPN, BEND2, CTD-2521M24.4, TERB1, TMEM213, CH17-60O17.11, IGHVII-44-2D, OR51E2, FFAR2, YWHAQP5, NKAP, AP006285.1, AP006285.2, C5AR2, MORN3, CATSPERG, IZUMO2, FFAR4, ADGRD2, TSLIG3C, SLC26A8, HSP90AB7P, ZNF713, ADAM29, MEFV,
CA5A, FAM178B, ZNF208, SMIM31, SLC28A2, CTC-281F24.3, RP11-307A17.2, FLT3LG, CNR2, OLA1P2, RIMS2, TPH1, SCIMP, SPIB, CRX, TMEM266, FUT2, FAM9C, AC110926.4, CCDC198, PTGES3L, ST18, NCMAP, PTCHD1, ANKRD62,
KIF6, CIBAR1P2, PDE4C, DMC1, ZNF382, STMND1, MOBP, SLC9A4, DIRAS2, SLC29A4, RP5-1000K24.2, LRRD1, PLEKHD1, SSTR2, NICN1, HNRNPA1P40, RP11-566K19.12, CNDP1, DGKB, ACBD7, RHBG, CDC20B, SLC36A2, ZNF665, GEMIN6,
GRM6, ZNF527, CLNK, FBXO48, RP11-77H9.1, CYP3A43, AC016712.1, VSIG1, SULT2A1, GFI1B, KIR3DX1, SVOP, MYT1L, RAD51C, DACT3, KIAA1210, ASB18, RP11-270M14.1, PLA2G4C, AGXT, PDCD6IPP2, ZIM3, MS4A10, PPP5D1P, CNGB1,
CFAP74, FAM186A, CABP4, ERCC4, KB-1980E6.2, KCNG4, RP11-169L17.3, SLC52A1, TPTE2P2, WNT9B, HCAR1, ZNF829, ZNF169, RP11-58E21.1, AIPL1, LINC03042, TRIM73, SPMIP5, RP11-1016B18.1, BCL2L14, RP11-346I3.2, RP1-217P22.2, FAM227A, CHRNA7, RPS6P20,
ZNF554, USHBP1, ZIK1P1, FCRL2, TLCD2, CTB-134H23.3, TMPRSS11BNL, PRR27, RP1-34L19.1, LGSN, MTCO1P25, RP11-624J6.2, TMEM145, SRARP, RASGRP3, NEK5, IL12RB1, SCN3B, TMEM236, CD300LG, ZBTB8A, ZNF774, RP4-701O16.5, CTCFL, RP11-124D2.7,
ZNF793, IYD, CFAP97D1, ZNF843, CHST6, TLR10, RP11-809N15.3, KCNK3, ART4, POLN, KCNMB1, SV2C, OLAH, STRC, MEIOC, TRIM58, C2orf81, F2RL3, SLC4A8, LRRC36, LILRA2, NMNAT1, ZNF383, AC009967.3, CDH7,
BNIP3P28, DAND5, FBXL18, IQCN, XKR4, IZUMO1, PRKN, ZNF674, TMEM105, CMB9-22P13.1, TMEM78, AC074019.2, MDS2, ACOXL, SYT5, ARL11, ZNF620, DNAJC5B, KCTD19, GTF2IRD2, RP11-484L7.1, RP5-961K14.2, EXD1, VENTXP4, GPR83,
ZNF785, MTND4P30, RP11-473P24.2, AC005176.2, CYP17A1, ACSL6, MOGAT3, TLCD3B, TTC16, GPR82, SLC13A5, CREG2, RP11-52B19.10, FAM74A4, TRPM8, RP11-153I24.5, ANKS4B, CATIP, MSANTD1, HMGB1P39, CCDC62, CHRNB4, AGBL4, HMGB1P8, GP2,
ABCC13, KCNE1, ZNF835, AC156455.2, KCNA7, NDST3, ELOCP33, PKD1L2, PNLIPRP1, AC111200.2, MTFMT, NYAP2, CD22, CFAP92, MKRN9P, PLA2G2C, RP11-2I17.1, SWSAP1, CTD-2369P2.10, RP11-339B9.1, ZNF490, FAM221A, ONECUT3, RP11-536P16.8, UNC13C
